autoimmune uveitis
Homo sapiens, Rat Genome Database disease ontology annotations

An autoimmune disease of eyes, ear, nose and throat that is located in the uvea.

Identifier: DOID:0040088
Parent terms: is a autoimmune disease of eyes, ear, nose and throat; is a uveitis
Evidence codes: IMP mutant phenotype; ISO sequence orthology

Genes annotated directly (2):
- MIR21 (microRNA 21): ameliorates, ISO PMID:31228813
- CXCL8 (C-X-C motif chemokine ligand 8): treatment, IMP PMID:28011398
